Curated Gene Ontology annotations of one organism
Evidence codes: IDA direct assay

proteolysis (biological process, GO:0006508)
- C0HLM4 (Rhizopuspepsin): involved in, IDA PMID:22135901

aspartic-type endopeptidase activity (molecular function, GO:0004190)
- C0HLM4: enables, IDA PMID:22135901

Organism: Rhizopus azygosporus
